Gene set: CHARGE syndrome
Species: Homo sapiens
Database: Enrichr library Rare Diseases GeneRIF Gene Lists
Set type: genes associated with a disease
Resource: https://www.ncbi.nlm.nih.gov/gene/about-generif

Genes (71):
ANOS1, SLC2A1, SEMA3E, MSH3, IKZF2, MYF5, SOX11, FMR1, CXCR4, IAPP, LMNA, CHD6, CHD7, TRIM5, SCN5A, TWIST1, MPO, RIPK1, TRPA1, GALNT3, KCNQ1, GALNT8, VWF, THRB, GALNT12,
SCN9A, NSD2, PMS2, GHRHR, LEPR, SALL4, EFTUD2, CD40LG, ACE, MLH1, PMS1, IGK, TBX22, RNASE2, MSH2, MLH3, PRKACA, PITX2, GJB2, SFTPB, GALNT13, CCR5, RNASE3, KCNE1, RAB27A,
GLRA1, FGFR1, CACNA1C, MSH6, LOXL1, KMT2D, CACNB2, FOXE1, FAM124B, CHD8, PSTPIP1, CD40, PRNP, KCNH2, GNRHR, BLM, SOX10, SMS, HPSE, GNRH1, APOH
